Relations of Homo sapiens CALHM5 in curated interaction databases, through Pathway Commons

CALHM5 interacts with CDK6 (IntAct/BioGRID) [PMID 28514442, 33961781]; CFTR (IntAct) [PMID 35156780]; LRP10 (BioGRID) [PMID 33961781]; ST7 (BioGRID) [PMID 33961781].